microRNA set: regulation of chemotaxis (GO:0050920)
Species: Rattus norvegicus
Database: miEAA, GO Annotations indirect mature

microRNAs (1):
rno-miR-34a-3p
